Organism: Homo sapiens
Source: PTMsigDB
Category: NetPath pathway sites

Proteins with sites that go up (6):
- BAD (BCL2 associated agonist of cell death): S75 up; S99 up
- GAB2 (GRB2 associated binding protein 2): S623 up
- IL2RB (interleukin 2 receptor subunit beta): Y418 up; Y536 up
- JAK3 (Janus kinase 3): Y904 up; Y939 up
- STAT1 (signal transducer and activator of transcription 1): S727 up; Y701 up
- STAT3 (signal transducer and activator of transcription 3): S727 up; Y705 up

Proteins with sites that go down (1):
- STAT5B (signal transducer and activator of transcription 5B): Y699 down

Signature: IL2 PATHWAY
